Organism: Homo sapiens
Source: miEAA, miRTarBase mature

microRNAs (3):
hsa-miR-375-3p, hsa-miR-484, hsa-miR-92a-3p

microRNA set: ENOPH1
